Organism: Homo sapiens
Source: miEAA, GO Annotations indirect mature

microRNAs (5):
hsa-miR-10a-5p, hsa-miR-32-5p, hsa-miR-877-3p, hsa-miR-92a-3p, hsa-miR-92b-3p

microRNA set: phenylacetate catabolic process (GO:0010124)
